# MYRF (myelin regulatory factor)

Organism: Homo sapiens
Source: ChEA3 tissue library, heart
Content: genes co-expressed with the factor in samples of this tissue

Co-expressed genes (300):
BNC1 REC8 RSPO1 TTYH3 PRR5 SLC7A7 LHX2 BICDL1 ARSI CPXM1 DPEP1 LDOC1 TMEM151A KB-1269D1.8 ATP7B NYNRIN PIK3R2 CLSTN3 AGRN FAM171A2 CUL7 B4GALNT4 ITM2C MDFI MAGED1
CLDN15 TMEM235 DDR1 POU4F1 MFAP2 FZD2 PAK4 DBN1 SSTR3 FOXP4 LRFN1 KDELR1 ZNF512B PTPRF STRA6 EFNB3 ADGRA2 TRANK1 PGAP6 SOX12 SERPINE3 OLFML3 SLIT3 PSD PTK7
SMO TMEM132A CACNB3 PITX2 TMEM37 CHD3 C1QTNF6 SPTBN2 NECTIN2 MAGED4B SLC36A1 LY6H PLXNB2 CYP2W1 SOWAHB ASXL1 IGF2 LDB1 NISCH FAM171A1 TM9SF4 ANXA8 CD276 GALNT9 SLC34A2
LLGL1 NPHS1 HNRNPA1P33 ATXN7L3 ZBTB12 CNTN6 CIC NME4 EZR TBX18 ZNF618 SCARB1 PHF23 UBA1 FRZB AMHR2 SUFU NELL1 TAFA3 MAPK8IP2 TRAF7 CPSF1 CTXN1 CTD-2105E13.6 WT1
WDR6 PBX2 YKT6 SPRR2F RNF128 EPS8L1 ZDHHC8BP TMEM98 TEAD3 HSD17B14 SFRP2 SEPTIN9 ASPNAT STK36 MOV10 GPRC5C LGALS2 FADS2 COL26A1 CREB3L3 ANGPTL6 KIRREL2 SLC4A2 GLMP RAVER1
PLD3 SLC25A6 RTL5 MARVELD1 SYNGAP1 ACIN1 CYTH2 CES5AP1 PRMT6 COL18A1 GPR173 SND1 SCRN1 CANT1 LRRN2 FOXRED2 APBA2 FBXO10 KRT19 SQLE FKBP10 KIRREL1 MLLT1 SMPD3 GATA5
SFRP5 EDC3 STXBP2 BMF SCAMP4 SLC5A12 LRRC41 MDK HEPH CSNK1D PCED1A SUPT5H MAGEL2 NOL4L SLC16A3 RPP25 SSR2 LRRC42 TCAF1 DMRTC1B ANXA8L1 PLAC1 XXYLT1 EXOC7 NT5DC2
SDC3 C17orf100 PPIB ERF NF1P8 RHOU PCDHA10 PCNX3 SLC39A7 CACNA1G CPNE7 PGLS SEC13 ERGIC3 SRC RP11-350D17.3 UPK2 MAB21L2 FAM32A POGLUT2 RNF224 KHSRP FSCN1 PCDHGB4 PRKCSH
ZFPM1 PJA1 DDOST MAPK7 PRXL2B MTG1 PANX2 PABPC1L NCS1 GRINA ANXA6 PCDHB2 IGF2BP2 ARMCX6 NAP1L3 ZNF497 RPL29 MARCKSL1 CRTC1 GANAB RUSF1 SLC35E2B SMARCB1 C20orf96 CRB2
FBXO17 SOAT2 ASIC2 MGAT3 EHMT2 MORF4L2 PYCR1 ATP13A2 DNAJC22 DAP BLMH CAPN6 HNRNPUL1 SLC2A1 LAMA5 APOA4 GIPC1 ARHGAP39 ARMCX2 SEZ6L2 PARD6G FGD1 FBXW9 RBBP8NL DRD2
QPRT CDH3 EFNA2 GSTA1 NEU1 C2orf72 HMGN1 GOLGA8A HMGCS1 NHERF4 XPNPEP1 COLEC11 SIGMAR1 CADM4 SLC25A5 CEMIP2 AP2A2 TSPYL3 GTF2H4 ARHGDIA USP11 TRPC4AP COL3A1 ADAMTS19 ACY3
INKA1 SGSH MEIS3 MARK4 COL9A3 FGB PLS3 PTOV1 RBP1 AL034550.1 ENTREP3 PRDX4 P3H4 NRSN2 SLC26A11 PNMA1 DCAF7 PCDHB5 MYH10 FOXO6 CUTA RBP2 DPYSL3 SEC24C EFNB2
